# telomeric DNA binding

Organism: Homo sapiens
Source: Harmonizome dataset GO Molecular Function Annotations 2023
Set type: molecular function
Association: gene-molecular function associations from curated gene annotations
Measurement: association by literature curation

Interacting selectively and non-covalently with a telomere, a specific structure at the end of a linear chromosome required for the integrity and maintenance of the end. (Gene Ontology, GO_0042162)

Genes (34):
POT1, SMG7, KDM1A, BLM, STON1, NUCLEOLIN, HNRNPA2B1, UPF2, ZBTB48, ACD, SMG6, SMG5, CTC1, APEX1, UPF3A, WRN, ZBTB10, RAD50, PIF1, TERF2, TERF1, HMBOX1, UPF1, TERT, TELO2,
SMG1, XRCC6, HNRNPD, TINF2, XRCC5, RPA1, TERF2IP, PURA, TENM1

Link: http://amigo.geneontology.org/amigo/term/GO:0042162
